Organism: Homo sapiens
Source: ChEA3 tissue library, retina
Content: genes co-expressed with the factor in samples of this tissue

Co-expressed genes (299):
NHLH2, TFAP2D, ELAVL4, CHRNB3, KLHL1, LRRC55, ISL1, SLC18A2, P2RX3, EBF3, NKAIN1, SLIT1, S1PR3, NSG1, EBF1, ELAVL2, POU4F2, GAP43, IRX2, STMN2, SCUBE3, HMGCS1, KLF7, FAR2, RFPL4B,
CTC-278L1.1, HMGCR, FGFBP3, C14orf132, ATOH7, XPR1, CNR1, TUBA1A, FNDC5, CNTN2, SHISA6, CTD-2335O3.2, TMEM169, FSTL4, HEY1, BHMT, NAGK, AGPAT4, MLLT11, DPYSL5, LRFN5, GAB2, SAA3P, LGR5, POU4F3,
POU2F2, CRABP1, DACH2, SIT1, DLX1, TOX, STX7, SLIT2, BCL7A, GREB1, MSANTD3-TMEFF1, HS3ST5, PRPH, RP11-166N6.3, RP11-166N6.1, CBLN2, CALM2, CCNA1, PLEKHG1, ZFTA, PGM2L1, FAM131B, SYT7, INSRR, ACAT2,
DCX, SPSB4, ONECUT2, CD24, RP11-182J1.14, RNF10P1, GNAT3, CACNG4, SMIM18, GNG2, MACROH2A2, OLFM1, SLC6A2, CPNE9, FRRS1L, NDST3, ADAM11, TAC1, NOVA2, RNF175, KIF5C, TMEM178A, REEP1, CNIH2, IPMKP1,
TENM3, CD200, CRMP1, ADCYAP1, SCHIP1, ELAVL3, VANGL2, NASP, RP13-685P2.8, SNCA, SEZ6L, FOXN4, RIMS3, PAX6, RP11-57G22.1, GLI1, DPYSL3, TUBB2B, ATAT1, KCNMB2, WASF1, MARCKSL1, INA, DTX4, JAKMIP2,
KLHL14, TMSB15A, TRIM45, PRSS46P, GAL3ST4, FNBP1L, SMAD9, FXYD6, STMN1, MAPK10, ISLR2, FERD3L, CUX2, RP11-599J14.2, MTCYBP21, PLEKHG4B, NDST4, SDK1, EPHB1, RP11-248C1.3, MTND6P21, RASSF10, HCN3, PTF1A, CEP41,
CCL1, TLE4, GPR161, PTCH1, KCTD16, NHLH1, RP11-551L14.8, CHD4, SOX11, ALPK3, MYO15A, TDRD10, SESTD1, KIAA0408, TMEM121B, TUBB, FGF9, SQLE, FYN, ZNF804A, RIT2, RP11-474C8.5, PTPRO, GRIA2, DCC,
POU4F1, SLC38A4, RP11-385J1.3, BRINP2, CORO2A, SP8, SEPTIN3, EOMES, NXF4, CXCR4, CAVIN4, COL9A1, NUDT11, NAALAD2, MEX3A, ZC2HC1A, TEKT1, DNMT3B, ADD2, TMEM132D, ENKUR, DLX2, ZDHHC11, TMSB15B, SKIDA1,
NCAN, RP11-420K14.2, TEX26, RP11-483E23.3, EPHA6, MAPK8, PLEKHA6, SERTM2, MSH5-SAPCD1, ZHX2, VASH2, COCH, SLC4A8, SIX3, ATL1, MSTN, DRP2, LGI2, UBTD2, EPHA5, NDUFA5P8, SEMA6A, HNRNPA1, SCN11A, GPR173,
OR10T2, TRIM71, DNAI1, RP3-403A15.5, MAGED4, LPAR2, DNAH10OS, RTN1, RP11-359E7.3, RAB2B, BARHL2, ARHGAP21, SOX3, RBPMS2, NTRK1, RP11-357G3.2, GALNT8, TRIM24, SPAG17, SLC7A3, MMRN1, ERV3-1, TMEFF1, PSD2, MAGED4B,
PBX2, RNF144A, PI4KAP1, CCDC112, ST8SIA2, GAREM2, FIGN, RUSC1, H2BW2, TSTD2, SHISA7, GRM2, ABCB11, SBK1, ZNF618, TENM4, WDR48, CDH20, STMN4, TTC29, HMGB3, RAB31, ONECUT3, AKAP6, LRRN3,
ZCCHC12, IGLV7-46, ASXL3, MTNR1A, RP11-646I19.1, SMAD1, HCRT, KCNE5, PDE7A, MAGEE2, RPL31P54, DCLK1, ZNF711, PLEKHA8, ALKAL2, NOVA1, UPF3A, TEKT2, FGF19, HNRNPA1L2, NCALD, ADGRL2, TMTC2, ZSCAN9

Transcription factor: POU6F2 (POU class 6 homeobox 2)
